collateral sprouting
Caenorhabditis elegans, Gene Ontology annotations

The process in which outgrowths develop from the shafts of existing axons.

Identifier: GO:0048668
Parent terms: is a developmental cell growth; is a developmental growth involved in morphogenesis; part of axonogenesis
Aspect: biological process
Evidence codes: IMP mutant phenotype

Genes annotated directly (4):
- gex-3 (Membrane-associated protein gex-3): involved in, IMP (occurs in HSN) PMID:24439377
- syg-1 (Ig-like domain-containing protein;Synaptogenesis protein syg-1): involved in, IMP (occurs in HSN) PMID:24439377
- syg-2 (Nephrin;Synaptogenesis protein syg-2): involved in, IMP (occurs in HSN) PMID:24439377
- wve-1 (WH2 domain-containing protein;Wiskott-Aldrich syndrome protein family member): involved in, IMP (occurs in HSN) PMID:24439377
